Gene list: PMC3766266-1476-4598-12-70-S2.xlsx-McArdleWilzén 23 Down-Gene ID
Species: Homo sapiens
Database: Enrichr library Rummagene signatures
Study: PMC3766266
Set type: gene sets mined from supplementary tables of open-access papers
Resource: https://rummagene.com/

Labelled down (950):
A2M, ABCA3, ABCA8, ABI1, ABLIM3, ACAA1, ACHE, ACOT7, ACP2, ACTB, ACTL6B, ACTN2, ACTR10, ACYP1, ADAM19, ADAMDEC1, ADARB1, ADCY9, ADD2, ADGRB2, ADGRF5, ADGRL1, ADH1A, ADH1B, ADH1C,
ADRA2A, ADRB2, ADRM1, AHNAK, AHNAK2, AHR, AIF1, AK1, AK5, AKR1C1, AKR1C2, AKR1C3, AKR1C4, ALCAM, ALDH1A1, ALDH1A2, ALDOC, ALKBH1, ANK1, ANK3, ANKRD6, ANXA1, ANXA5, ANXA7, AOAH,
AOC3, AP1G2, AP2A2, AP3B2, AP3S2, APBA2, APLNR, APLP1, APOL1, APOL2, APOL3, APOL4, AREL1, ARFGAP2, ARG2, ARGLU1, ARHGAP1, ARHGAP15, ARHGAP33, ARHGAP45, ARHGDIB, ARHGEF10L, ARHGEF11, ARHGEF18, ARHGEF3,
ARHGEF6, ARHGEF9, ARID1A, ARID3B, ARID4A, ARIH1, ARL2BP, ARL3, ARL6IP5, ARMCX3, ARPC1A, ARPC2, ARPC5, ARPC5L, ASAP1, ASIC1, ASIC2, ASRGL1, ATG14, ATG3, ATMIN, ATP13A2, ATP2B4, ATP5IF1, ATP6AP2,
ATP6V0B, ATP6V0D1, ATP6V0E1, ATP6V0E2, ATP6V1B2, ATP6V1C1, ATP6V1G1, ATP6V1G2, ATP8A2, AXL, B2M, BAHD1, BCL10, BCL6, BEND5, BICD2, BLCAP, BLVRB, BMAL1, BNIP3L, BRINP3, BSCL2, BST2, C1QB, C1R,
C1S, C3, C3AR1, C7, CAB39, CACNA2D3, CACNB1, CADM1, CADM3, CALY, CAMK2B, CAMK2G, CAMK2N1, CAMTA1, CANT1, CAP1, CAP2, CAPN1, CASP1, CAV1, CAVIN1, CAVIN2, CBX7, CCDC28B, CCDC92,
CCL19, CCL2, CCL5, CCND2, CCSER2, CD164, CD2, CD200, CD302, CD36, CD3D, CD4, CD44, CD48, CD52, CD53, CD59, CD74, CD81, CD8A, CDC42, CDC42BPB, CDC42EP4, CDK11A, CDK11B,
CDK5R2, CDKN1A, CDKN2C, CDKN2D, CDR2L, CEBPA, CEP104, CEP170B, CFD, CFH, CFL1, CHD5, CHMP1A, CHRNA3, CHST1, CIB1, CIB2, CLCN6, CLEC10A, CLIC4, CLIP2, CLSTN1, CLSTN3, CLTB, CLTC,
CLU, CMPK1, CNP, CNPPD1, CNTFR, CNTN1, CNTNAP2, COL14A1, COL4A1, COL5A3, COL6A3, COL9A2, COMMD9, CORO1A, CORO2B, COTL1, CPVL, CRAT, CREBL2, CRIP1, CRIP2, CRISPLD2, CROCC, CROT, CRY2,
CRYAB, CSRP1, CSTA, CTNNBIP1, CTNND1, CTNND2, CTSC, CTSH, CTSK, CTSO, CXCL12, CYB561, CYBB, CYFIP2, CYLD, DAB2, DBH, DCAF6, DCN, DCTN3, DDX5, DDX60, DEF8, DENND2D, DEPP1,
DGKA, DIPK1A, DKK3, DLC1, DMTN, DNAJA1, DNAJB6, DNAJC16, DNAJC6, DNAJC8, DNM1, DNM3, DOCK3, DOCK4, DOK4, DPF2, DPP6, DPYD, DR1, DUSP22, DUSP3, DUSP8, DYNC1H1, DYNC1I1, DYNLRB1,
DYNLT3, ECHS1, ECM2, EFCAB14, EFHD2, EFNB3, EHD4, EIF4A3, EIF4G2, EIF4G3, ELAVL1, ELAVL2, ELAVL4, ELF4, ELMO2, EMC7, EMCN, ENG, ENO2, ENOX1, ENPP2, EPB41L1, EPHB3, EPHX1, ESYT1,
EVI2B, EXD2, EXOSC10, EZH1, FADS3, FAM111A, FAM131B, FAM32A, FAM3C, FBLN2, FBLN5, FBXL12, FBXO3, FBXO42, FBXO9, FCER1G, FEM1B, FGL2, FILIP1L, FLI1, FLII, FOLR2, FOLR3, FOXJ3, FSTL1,
FTH1, FUCA1, FXYD5, FXYD7, GABARAPL1, GABARAPL3, GABBR1, GALNT10, GAP43, GAPVD1, GARRE1, GAS2L1, GATA2, GATM, GBP1, GBP2, GBP3, GCH1, GDPD5, GET1, GFRA3, GGA3, GGT5, GHITM, GIMAP4,
GIMAP5, GIMAP6, GMFG, GNAI1, GNAO1, GNAZ, GNB1, GNB5, GNG3, GNPTAB, GNS, GPBP1L1, GPNMB, GPR107, GPR153, GPRASP1, GPX3, GRB10, GSAP, GSN, GSTK1, H2BC13, H2BC5, HCFC1R1, HCK,
HCLS1, HECTD3, HELZ, HERC1, HHEX, HK1, HLA-DMA, HLA-DMB, HLA-DQA1, HLA-DQA2, HLA-DQB1, HLA-DQB2, HLA-DRA, HLA-DRB1, HLA-DRB3, HLA-DRB4, HLA-DRB5, HMGCL, HMGN2, HMX1, HNMT, HPCAL4, HRAS, ICAM2, ICMT,
IFI27, IFI27L1, IFI27L2, IFI44L, IFIH1, IFIT1, IFIT1B, IFITM1, IFITM2, IFITM3, IGFBP4, IGFBP5, IGFBP7, IL10RA, IL13RA1, IL15, IL1R1, IL2RB, IL2RG, IL7, ILK, INA, INPP1, INPP5A, INPP5D,
INTS11, INTS5, IPO13, IRF1, IRF2, IRF7, IRF8, IRF9, IRS1, ISCU, ISG15, ITGA3, ITGA7, ITGA8, ITGB1, ITGB2, ITGB5, ITIH5, ITM2A, ITM2B, ITM2C, ITPKB, ITPR3, ITPRID2, ITSN2,
JADE2, KANK2, KAT2B, KCNAB2, KCNB1, KCND2, KCTD2, KIAA0513, KIDINS220, KIF1B, KIFAP3, KIFBP, KLC1, KLC2, KLF11, KLF2, KLHDC2, KLRC4-KLRK1, KLRK1, L1CAM, LAMB2, LAPTM5, LASP1, LCK, LCP1,
LEF1, LGALS9, LGALS9B, LGALS9C, LMBRD1, LMCD1, LMO2, LPAR6, LPCAT4, LPXN, LRP10, LRRC47, LRRFIP2, LRRN3, LTB, LTBP2, LXN, LY6H, LY75, LY75-CD302, LY86, LY96, LYPLA2, LYST, LYZ,
MAB21L1, MACF1, MACROH2A1, MADD, MAFB, MAGEL2, MAP1A, MAP1LC3B, MAP1LC3B2, MAP1S, MAP2K4, MAP3K3, MAP3K9, MAP7D1, MAPK1, MAPK8IP1, MAPK8IP3, MAPK9, MAPRE2, MAPT, MARCKSL1, MAST2, MAX, MBD2, MBNL1,
MCF2L, MDFIC, MEAF6, MED8, MEF2C, MEGF9, MFSD1, MGP, MINK1, MKNK1, MKRN1, MKRN4P, MLLT11, MMP15, MMP9, MOAP1, MON2, MORF4L1, MPP2, MPP3, MRPL49, MS4A4A, MS4A4E, MS4A6A, MS4A6E,
MTCH1, MTMR4, MTSS1, MX1, MX2, MXRA7, MYD88, MYH9, MYL9, MYOF, NADK, NAGK, NAV3, NCALD, NCKAP1L, NCOA6, NCOR2, NDRG4, NECAP2, NFYC, NHERF1, NISCH, NKAIN1, NLRP1, NMI,
NMRK1, NNMT, NOC2L, NOL9, NOTCH2, NPC2, NPEPPS, NPFF, NPHP4, NPR2, NPY, NR1H3, NR3C1, NRAS, NRCAM, NRG1, NRP1, NRXN2, NSF, NSFL1C, NSG2, NTRK1, NXF1, OAS2, OAT,
OLFM1, OLFML2B, OPTN, OSBPL10, OSBPL3, P4HA2, PAFAH1B1, PAGR1, PAK3, PALLD, PALM, PALM2AKAP2, PALMD, PANK2, PANK4, PAQR4, PARK7, PARP6, PASK, PCBD1, PCDH7, PCLO, PDE4DIP, PDGFD, PDK2,
PDLIM1, PDXDC1, PDXDC2P, PEA15, PECAM1, PEF1, PEPD, PER3, PEX14, PGRMC1, PGS1, PHF11, PHLDB1, PI4KA, PIGK, PIGT, PIK3CD, PINK1, PIP4K2A, PJA2, PKIA, PLAAT3, PLCB3, PLCL1, PLCL2,
PLEKHO2, PLPP1, PLSCR1, PNMA2, POLR2A, POLR2G, POU2F2, PPCS, PPIC, PPP1R12A, PPP1R12B, PPP1R13B, PPP1R1A, PPP1R26, PPP1R7, PPP2CB, PPP2R5B, PRCP, PRDM2, PRELP, PRKACA, PRKACB, PRKAR2B, PRKCB, PRKCH,
PRMT2, PRPH, PRPSAP1, PRR5, PSEN1, PSMB9, PSMC2, PSMC3IP, PSME2, PTGER4, PTP4A2, PTPRA, PTPRC, PTPRF, PTPRH, PTPRN2, PUDP, PUM1, PURA, PXDC1, PXN, RAB15, RAB2A, RAB6B, RAB8A,
RAC1, RAC2, RADX, RALGAPA1, RALGPS1, RAMP3, RAP1GAP2, RASGRP1, RASGRP2, RASSF1, RASSF2, RBL2, RBM5, RCAN1, RCAN2, REEP1, REEP5, RER1, RERE, RGCC, RGL1, RGS19, RGS5, RGS7, RHOG,
RIC8A, RIMS3, RIPOR1, RIT1, RMND5B, RNASE6, RND2, RNF11, RNF19B, RNF38, ROGDI, RPA2, RPS6KA1, RPS6KC1, RRAGC, RREB1, RSRP1, RTL8A, RTL8B, RTL8C, RTN1, RTN2, RTN3, RUBCN, RUNDC3A,
RUNDC3B, RUNX3, RUSC1, S100A10, S100A4, S100A6, S100PBP, SAMD14, SAR1A, SARAF, SASH3, SCAMP5, SCG2, SCN2A, SCN3B, SCN9A, SCPEP1, SDC3, SDHB, SEC11A, SEC61A2, SELENOP, SELL, SELPLG, SEMA4D,
SEPHS2, SERINC3, SERPINA5, SERPINB1, SERPINB6, SERPINB9, SERPING1, SETX, SF3B2, SGPL1, SH2B3, SH3BGRL, SH3BGRL3, SHOC2, SHTN1, SIGIRR, SIRPA, SLAMF8, SLC15A3, SLC18A2, SLC22A17, SLC30A1, SLC38A10, SLC6A2, SLC7A8,
SLC9A6, SLCO2A1, SLCO2B1, SLF2, SMARCA1, SNAP23, SNN, SNX10, SNX15, SNX4, SORBS2, SOX15, SP100, SP110, SPARC, SPARCL1, SPEN, SPOCK2, SPOP, SPTAN1, SQOR, SRGAP3, SRSF4, SSBP3, STAT6,
STK38, STMN2, STMN4, STOM, STX12, STX1A, SUSD6, SV2A, SWAP70, SYN1, SYNGR1, SYNGR3, SYNJ1, SYP, SYT17, TACC1, TAP1, TAPBP, TARDBP, TBC1D2B, TBCB, TCAF1, TCEA2, TDRD7, TECPR2,
TERF2, TERF2IP, TGFBR2, THAP11, THRA, TIE1, TIMP3, TLE4, TLN2, TM2D3, TMCC1, TMED10, TMEM151B, TMEM184B, TMEM255A, TMEM39B, TMEM41B, TMEM47, TMEM50A, TMEM59, TMEM9B, TMUB2, TMX4, TNFAIP8, TNFRSF1A,
TNFRSF1B, TNFSF10, TOX, TPP1, TPPP3, TPT1, TPT1P8, TRAM1, TRAPPC3, TRIM2, TRIM3, TRIM36, TRIM37, TRIM44, TRMT5, TRO, TRPV2, TSC22D3, TSPAN4, TSPOAP1, TUBA1A, TUBA1B, TUBA1C, TUBA4A, TUBB2A,
TUBB3, TUBB4B, TUBGCP4, TUT4, TXNIP, TYROBP, UBA7, UBE2L6, UBE2Z, UBR2, UBR4, UNC13B, UPP1, USP24, UTRN, VAMP1, VAMP2, VAMP3, VAMP8, VAT1, VCAM1, VOPP1, VPS13D, VPS39, WARS1,
WBP1L, WDR37, WDR7, WIPF1, WWP1, WWTR1, XK, YBX3, ZBTB48, ZCCHC24, ZDHHC13, ZFHX4, ZFP36L1, ZFP36L2, ZFPM2, ZFYVE26, ZMIZ1, ZMPSTE24, ZMYND11, ZNF324, ZNF324B, ZNF467, ZNF592, ZNF672, ZNF688
